Organism: Homo sapiens
Source: Gene Ontology annotations
Aspect: biological process
Evidence codes: IBA biological aspect of ancestor; IEA electronic annotation; ISS sequence or structural similarity

Genes annotated directly (4):
- NAPA (NSF attachment protein alpha): involved in, IBA
- STX1A (syntaxin 1A): involved in, IEA
- NAPB (NSF attachment protein beta): involved in, IBA
- NSF (N-ethylmaleimide sensitive factor, vesicle fusing ATPase): involved in, IEA; ISS (has input synaptobrevin 2-SNAP-25-syntaxin-1a complex)

GO term: SNARE complex disassembly
The disaggregation of the SNARE protein complex into its constituent components. The SNARE complex is a protein complex involved in membrane fusion; a stable ternary complex consisting of a four-helix bundle, usually formed from one R-SNARE and three Q-SNAREs with an ionic layer sandwiched between hydrophobic layers.
Identifier: GO:0035494
Parent terms: is a protein-containing complex disassembly; part of vesicle-mediated transport
